negative regulation of intracellular transport of viral material
Rattus norvegicus, Gene Ontology annotations

Any process that stops, prevents or reduces the frequency, rate or extent of intracellular transport of viral material.

Identifier: GO:1901253
Synonyms: down regulation of egress of virus within host cell; down regulation of movement of virus within host cell; down regulation of viral egress; down-regulation of egress of virus within host cell; down-regulation of movement of virus within host cell; down-regulation of viral egress
Parent terms: is a regulation of intracellular transport of viral material; is a negative regulation of viral life cycle
Regulates: negatively regulates intracellular transport of virus
Aspect: biological process
Evidence codes: ISO sequence orthology; ISS sequence or structural similarity

Genes annotated directly (3):
- Bst2 (bone marrow stromal cell antigen 2): involved in, ISS; ISO
- Mx2 (MX dynamin like GTPase 2): involved in, ISO
- Trim15 (tripartite motif containing 15): involved in, ISO
